# response to methylmercury

Organism: Drosophila melanogaster
Source: Gene Ontology annotations
Aspect: biological process
Evidence codes: IMP mutant phenotype

Any process that results in a change in state or activity of a cell or an organism (in terms of movement, secretion, enzyme production, gene expression, etc.) as a result of a methylmercury stimulus.

Genes annotated directly (1):
- TotA (Turandot A): involved in, IMP PMID:20375079

Identifier: GO:0051597
Synonyms: response to CH3-Hg+; response to MeHg+
Parent terms: is a response to chemical
